Organism: Canis lupus familiaris
Source: Gene Ontology annotations
Aspect: biological process
Evidence codes: IBA biological aspect of ancestor; IEA electronic annotation

Genes annotated directly (4):
- SYN1 (synapsin I): involved in, IBA
- SYN2 (synapsin II): involved in, IBA; IEA
- SYN3 (synapsin III): involved in, IBA; IEA
- SYNDIG1 (synapse differentiation inducing 1): involved in, IBA; IEA

Genes annotated directly: involved in, IEA (4):
- RAB3A (RAB3A, member RAS oncogene family)
- CTNNB1 (catenin beta 1)
- NLGN1 (neuroligin 1)
- BSN (bassoon presynaptic cytomatrix protein)

GO term: synaptic vesicle clustering
The process that results in grouping synaptic vesicles in presynaptic structures.
Identifier: GO:0097091
Parent terms: is a synaptic vesicle localization; part of synaptic vesicle cycle
